# maple syrup urine disease

Organism: Rattus norvegicus
Source: Rat Genome Database disease ontology annotations
Evidence codes: ISO sequence orthology; ISS sequence or structural similarity

An organic acidemia that is caused by a deficiency of decarboxylase leading to high concentrations of valine, leucine, isoleucine, and alloisoleucine in the blood, urine, and cerebrospinal fluid and characterized by an odor of maple syrup to the urine, vomiting, hypertonicity, severe mental retardation, seizures, and eventually death unless the condition is treated with dietary measures.

Genes annotated directly (5):
- Dbt (dihydrolipoamide branched chain transacylase E2): ISO from ClinVar PMID:11112664
- Bckdhb (branched chain keto acid dehydrogenase E1 subunit beta): ISO from ClinVar PMID:10903343; ISO from ClinVar PMID:11112664; ISO PMID:2022752
- Bckdha (branched chain keto acid dehydrogenase E1 subunit alpha): ISO from CTD; ISO from ClinVar PMID:10694918; ISO from ClinVar PMID:10745006; 2 more
- Ppm1k (protein phosphatase, Mg2+/Mn2+ dependent, 1K): ISO from CTD; ISO from ClinVar PMID:17576681
- Bcat2 (branched chain amino acid transaminase 2): ISO from CTD PMID:14755340; ISO PMID:14755340; ISS from MouseDO

Further genes annotated to more specific terms (2):
Dld, Bckdk

Identifier: DOID:9269
Synonyms: BCKD deficiency; branched chain alpha keto acid dehydrogenase deficiency; Branched Chain Ketoaciduria; Branched-Chain Ketoacidurias; Classical Maple Syrup Urine Disease; Classic Maple Syrup Urine Disease
Parent terms: is a organic acidemia; is a Metabolic Brain Diseases, Inborn; is a amino acid metabolic disorder
Child terms with annotated genes: maple syrup urine disease type IA (4); dihydrolipoamide dehydrogenase deficiency (1); mild variant of maple syrup urine disease (2); maple syrup urine disease type IB (1); maple syrup urine disease type II (1)
